purine ribonucleoside monophosphate metabolic process
Homo sapiens, Harmonizome dataset GO Biological Process Annotations 2015

The chemical reactions and pathways involving purine ribonucleoside monophosphate, a compound consisting of a purine base linked to a ribose sugar esterified with phosphate on the sugar. (Gene Ontology, GO_0009167)

Link: http://amigo.geneontology.org/amigo/term/GO:0009167
Set type: biological process

Genes (87):
- ADA (adenosine deaminase)
- ADCYAP1 (adenylate cyclase activating polypeptide 1)
- ADK (adenosine kinase)
- ADSL (adenylosuccinate lyase)
- ADSS1 (adenylosuccinate synthase 1)
- ADSS2 (adenylosuccinate synthase 2)
- AK1 (adenylate kinase 1)
- AK2 (adenylate kinase 2)
- AK3 (adenylate kinase 3)
- AK5 (adenylate kinase 5)
- AK9 (adenylate kinase 9)
- ALDOA (aldolase, fructose-bisphosphate A)
- AMPD1 (adenosine monophosphate deaminase 1)
- AMPD2 (adenosine monophosphate deaminase 2)
- AMPD3 (adenosine monophosphate deaminase 3)
- APRT (adenine phosphoribosyltransferase)
- ATIC (5-aminoimidazole-4-carboxamide ribonucleotide formyltransferase/IMP cyclohydrolase)
- ATP5F1A (ATP synthase F1 subunit alpha)
- ATP5F1B (ATP synthase F1 subunit beta)
- ATP5F1C (ATP synthase F1 subunit gamma)
- ATP5F1D (ATP synthase F1 subunit delta)
- ATP5F1E (ATP synthase F1 subunit epsilon)
- ATP5MC1 (ATP synthase membrane subunit c locus 1)
- ATP5MC2 (ATP synthase membrane subunit c locus 2)
- ATP5MC3 (ATP synthase membrane subunit c locus 3)
- ATP5ME (ATP synthase membrane subunit e)
- ATP5MF (ATP synthase membrane subunit f)
- ATP5MG (ATP synthase membrane subunit g)
- ATP5MGL (ATP synthase membrane subunit g like)
- ATP5PB (ATP synthase peripheral stalk-membrane subunit b)
- ATP5PD (ATP synthase peripheral stalk subunit d)
- ATP5PF (ATP synthase peripheral stalk subunit F6)
- ATP5PO (ATP synthase peripheral stalk subunit OSCP)
- ATP6V0A1 (ATPase H+ transporting V0 subunit a1)
- ATP6V0A2 (ATPase H+ transporting V0 subunit a2)
- ATP6V0A4 (ATPase H+ transporting V0 subunit a4)
- ATP6V1A (ATPase H+ transporting V1 subunit A)
- ATP6V1B1 (ATPase H+ transporting V1 subunit B1)
- ATP6V1B2 (ATPase H+ transporting V1 subunit B2)
- ATP7A (ATPase copper transporting alpha)
- BAD (BCL2 associated agonist of cell death)
- CHCHD10 (coiled-coil-helix-coiled-coil-helix domain containing 10)
- CTNS (cystinosin, lysosomal cystine transporter)
- DMAC2L (distal membrane arm assembly component 2 like)
- ENTPD5 (ectonucleoside triphosphate diphosphohydrolase 5)
- FIGNL1 (fidgetin like 1)
- FXN (frataxin)
- GART (phosphoribosylglycinamide formyltransferase, phosphoribosylglycinamide synthetase, phosphoribosylaminoimidazole synthetase)
- GMPR2 (guanosine monophosphate reductase 2)
- GMPS (guanosine monophosphate synthase)
- GUK1 (guanylate kinase 1)
- HPRT1 (hypoxanthine phosphoribosyltransferase 1)
- IMPDH1 (inosine monophosphate dehydrogenase 1)
- IMPDH2 (inosine monophosphate dehydrogenase 2)
- LDHC (lactate dehydrogenase C)
- MSH2 (mutS homolog 2)
- MT-ATP6 (mitochondrially encoded ATP synthase 6)
- MT-ATP8 (mitochondrially encoded ATP synthase 8)
- MT-CO1 (mitochondrially encoded cytochrome c oxidase I)
- NADK (NAD kinase)
- NDUFS1 (NADH:ubiquinone oxidoreductase core subunit S1)
- NIPSNAP2 (nipsnap homolog 2)
- NSF (N-ethylmaleimide sensitive factor, vesicle fusing ATPase)
- NT5C2 (5'-nucleotidase, cytosolic II)
- NT5E (5'-nucleotidase ecto)
- NUDT9 (nudix hydrolase 9)
- PAICS (phosphoribosylaminoimidazole carboxylase and phosphoribosylaminoimidazolesuccinocarboxamide synthase)
- PDE6A (phosphodiesterase 6A)
- PDE6B (phosphodiesterase 6B)
- PFAS (phosphoribosylformylglycinamidine synthase)
- PKLR (pyruvate kinase L/R)
- PPAT (phosphoribosyl pyrophosphate amidotransferase)
- PRKAG2 (protein kinase AMP-activated non-catalytic subunit gamma 2)
- PRPS2 (phosphoribosyl pyrophosphate synthetase 2)
- PRTFDC1 (phosphoribosyl transferase domain containing 1)
- SLC25A13 (solute carrier family 25 member 13)
- SLC25A25 (solute carrier family 25 member 25)
- STOML2 (stomatin like 2)
- SURF1 (SURF1 cytochrome c oxidase assembly factor)
- TCIRG1 (T cell immune regulator 1, ATPase H+ transporting V0 subunit a3)
- TEFM (transcription elongation factor, mitochondrial)
- TGFB1 (transforming growth factor beta 1)
- UQCRB (ubiquinol-cytochrome c reductase binding protein)
- UQCRC1 (ubiquinol-cytochrome c reductase core protein 1)
- UQCRC2 (ubiquinol-cytochrome c reductase core protein 2)
- UQCRH (ubiquinol-cytochrome c reductase hinge protein)
- VPS9D1 (VPS9 domain containing 1)
